autosomal recessive dyskeratosis congenita 6
Rattus norvegicus, Rat Genome Database disease ontology annotations

A dyskeratosis congenita that has material basis in an autosomal recessive mutation of the PARN gene on chromosome 16p13.12.

Identifier: DOID:0070024
Synonyms: DKCB6
Parent terms: is a Autosomal Recessive Dyskeratosis Congenita
Evidence codes: ISO sequence orthology

Genes annotated directly (6):
- Parn (poly(A)-specific ribonuclease): ISO from OMIM; ISO from ClinVar PMID:16199547
- Dtna (dystrobrevin, alpha): ISO from OMIM; ISO from ClinVar PMID:11238270
- Scn5a (sodium voltage-gated channel alpha subunit 5): ISO from ClinVar PMID:25741868
- Pkp2 (plakophilin 2): ISO from ClinVar PMID:25741868
- Jup (junction plakoglobin): ISO from ClinVar PMID:25741868
- Ldb3 (LIM domain binding 3): ISO from ClinVar PMID:25741868
